# IMP biosynthetic process

Organism: Schizosaccharomyces pombe
Source: Gene Ontology annotations
Aspect: biological process
Evidence codes: IBA biological aspect of ancestor; IMP mutant phenotype

The chemical reactions and pathways resulting in the formation of IMP, inosine monophosphate.

Genes annotated directly (2):
- ada1 (adenosine deaminase Ada1): involved in, IBA
- ade10 (bifunctional IMP cyclohydrolase/phosphoribosylaminoimidazolecarboxamideformyltransferase): involved in, IMP PMID:9802209

Further genes annotated to more specific terms (8):
ade1 ade3 ade4 ade5 ade6 ade7 ade8 hpt1

Identifier: GO:0006188
Synonyms: IMP anabolism; IMP biosynthesis; IMP formation; IMP synthesis
Parent terms: is a purine ribonucleotide biosynthetic process; is a purine ribonucleoside monophosphate biosynthetic process; is a IMP metabolic process
Child terms with annotated genes: 'de novo' IMP biosynthetic process (8); IMP salvage (2)
